Organism: Homo sapiens
Source: ChEA3 tissue library, all tissues
Content: genes co-expressed with the factor in samples of this tissue

Co-expressed genes (300):
ZSCAN5B, PRAMEF19, RP11-88I21.1, CTB-25J19.1, FOXR1, TPRX1, PRAMEF4, PRAMEF6, PRAMEF15, PRAMEF25, PRAMEF18, PRAMEF11, MBD3L2, HNRNPCL2, KHDC1P1, LEUTX, PRAMEF5, MBD3L3, ZNF280A, PRAMEF27, ZSCAN4, PRAMEF17, KHDC1L, PRAMEF14, PRAMEF20,
KLF17, ARGFX, PRAMEF22, DPRX, ZNF679, PRAMEF9, RP11-554D14.4, FAM151A, HNRNPCL1, BIK, ZNF735, HNRNPCL4, HDGFL1, RP11-265D19.6, ZNF723, PRSS58, HNRNPCL3, TRIM53BP, RP11-321E2.13, TAS1R1, GIP, KHDC3L, TRIM60, TRIM61, IL17B,
C1DP4, RP11-432M8.17, C1DP2, BRDT, RFPL4A, PRAMEF1, PRAMEF12, DPPA5, CCNE1, PDCL3, SPMIP9, MAJIN, HIPK4, ZNF296, RP11-257K9.8, ZIM3, TRIM53AP, TMEM92, PABPN1L, AC009060.1, TRIM75, SSU72L2, SOX15, DPPA3, FMR1NB,
NANOGNB, CCNA1, DPPA3P2, PKD1L3, SSU72L5, ZP4, FRAT2, AC005682.6, ZNF479, RFPL1, GINS3, ATP1B3P1, ZNF728, RP11-561N12.2, TEX19, AURKC, ACTL8, RP11-1217F2.22, DPPA2, RHEBL1, ZNF534, KHDC1, GPATCH3, LYPD4, OXT,
OOEP, NAA11, LRRC38, AC008810.1, AL135745.1, TRIM43B, SIAH1, HTR3C, TOR1B, AC073333.1, MFSD2A, TRIM43CP, RPL10L, SSU72L4, TAFA3, RP11-366M4.19, PSORS1C2, SERTAD1, SPMAP2, DMRTB1, RBMY1A1, FOXI3, OR8G5, SNAPC2, SSX2,
SOAT2, MFAP1, GATA6, AC004813.1, SERTAD3, AC026248.1, MANSC4, RP11-748H22.1, FIGLA, EOLA2, GDF9, ELOBP2, YRDC, ALPG, MAGEB3, CFAP58, OR8G3, H1-7, NLRP13, SLC35E4, RP11-432M8.11, SLC6A5, PLPP2, CCNB1, IGHVII-44-2,
MT-ND1, RPP25, ZP2, MSRA, RBP7, AL136097.1, COX4I2, ATP5PBP7, ARL4D, SSX4, SSX4B, BZW1P2, FAM162B, TIMM8A, LHB, RFPL2, RHOXF2B, CNBD1, MEIOSIN, RP11-402P6.12, PLAAT5, ZP1, AC012512.1, NLRP4, TTC9C,
C19orf53, CXorf49, CXorf49B, ASS1P11, ZNF581, ATG5, RFPL4AL1, RNF113A, NRBF2, THAP11, MTMR14, OVOL2, TUBB8P8, DNAJC15, TUBB8P6, MEIKIN, SPPL3, ZNF705EP, UBE2C, FKBPL, SAP18, ZFYVE1, TRIM43, PFDN1, BATF3,
YPEL2, PSPC1, YY1, TGIF2-RAB5IF, RP11-113K21.3, ZMAT5, PCP4L1, SSX2B, TLE6, MKRN4P, TRIM51BP, CLPP, PARL, RBM8A, TUBB8P11, METTL21A, GPHA2, RHOXF2, KNSTRN, RP11-78F17.3, CENPA, ABCF2, PHF23, TRPC7, CUL2,
C2CD3, RPS5, COX7B2, AL022067.1, ATG14, GTF2A1L, AF111168.1, SPESP1, LARP1B, GEMIN8P4, ATP5PBP3, H1-8, AKIRIN2, GFOD1, PDCD2L, TOX2, ZNF668, BYSL, RPS13, CDK7, ZNF473, KPTN, ABCC6P1, RIIAD1, USP7,
MAD2L1BP, OOSP2, ALLC, AKAP8, HAVCR1, HNRNPA1P8, AC109486.1, HYLS1, TCF24, MLNR, TWNK, PPP1R3B, MED19, DNMT1, H1-1, EID3, CDIPT, RPL36, TFB2M, SNAI1, TUBBP5, DUSP12, WDR45, DDX49, EFNA4,
ZNHIT3, POLR3H, SSU72L6, NOL9, RP11-402P6.13, LSM12P1, ZNF174, SNF8, IQCJ, DEFB122, ZNF416, RSPH10B, FBXO5, MRPL44, SNU13, RP11-24M17.3, ATG101, POLR2F, CLP1, ZIK1, TFIP11, EIF1AD, RP11-466H18.1, POP7, CCNQ

Transcription factor: DUXA (double homeobox A)
